Organism: Homo sapiens
Source: Enrichr library Rare Diseases GeneRIF Gene Lists
Set type: genes associated with a disease
Resource: https://www.ncbi.nlm.nih.gov/gene/about-generif

Genes (24):
- AR (androgen receptor)
- AXL (AXL receptor tyrosine kinase)
- BCL2 (BCL2 apoptosis regulator)
- C1QBP (complement C1q binding protein)
- CCL2 (C-C motif chemokine ligand 2)
- CCL5 (C-C motif chemokine ligand 5)
- ESR1 (estrogen receptor 1)
- HLA-DQB1 (major histocompatibility complex, class II, DQ beta 1)
- HLA-DRB1 (major histocompatibility complex, class II, DR beta 1)
- IL16 (interleukin 16)
- IL6 (interleukin 6)
- JAK3 (Janus kinase 3)
- LCN2 (lipocalin 2)
- LTA (lymphotoxin alpha)
- MIR145 (microRNA 145)
- MIR539 (microRNA 539)
- MITF (melanocyte inducing transcription factor)
- NR2C2 (nuclear receptor subfamily 2 group C member 2)
- RBP4 (retinol binding protein 4)
- STAT3 (signal transducer and activator of transcription 3)
- ULBP2 (UL16 binding protein 2)
- USP13 (ubiquitin specific peptidase 13)
- VHL (von Hippel-Lindau tumor suppressor)
- YBX1 (Y-box binding protein 1)

Set: Whipple disease
